Set: Increased Susceptibility To Weight Gain MP:0005455
Species: Mus musculus
Database: Enrichr library MGI Mammalian Phenotype Level 4 2024
Set type: genes associated with a phenotype
Resource: http://www.informatics.jax.org/

Genes (40):
a, Adipor1, Adrb3, Alms1, Apoe, Atxn2, Ccar2, Ccdc80, Celf4, Ces1g, Clspn, Cpt1c, Cyp19a1, CYP2C23P, Cyp4x1, Drd3, Dync1h1, Gpbar1, Hdac4, Hdc, Hmgcs2, Hrh3, Kdm3a, Ldlr, Lepr,
Mc4r, Mgat4a, Mir10b, Nos3, Phb2, Ppargc1a, Ppp1r3a, Pyy, Sat1, Selenom, Sim1, Trp53inp1, Tub, Zc3h4, Zmpste24
